# negative regulation of oxidative stress-induced neuron intrinsic apoptotic signaling pathway

Organism: Sus scrofa
Source: Gene Ontology annotations
Aspect: biological process
Evidence codes: IEA electronic annotation

Any process that stops, prevents or reduces the frequency, rate or extent of oxidative stress-induced neuron intrinsic apoptotic signaling pathway.

Genes annotated directly: involved in, IEA (9):
ATF4, CTNNB1, FZD1, HIF1A, IL10, NONO, PINK1, PRKN, WNT1

Identifier: GO:1903377
Synonyms: down regulation of neuron intrinsic apoptotic signaling pathway in response to oxidative stress; down-regulation of neuron intrinsic apoptotic signaling pathway in response to oxidative stress; downregulation of neuron intrinsic apoptotic signaling pathway in response to oxidative stress; negative regulation of neuron intrinsic apoptotic signaling pathway in response to oxidative stress; negative regulation of oxidative stress-induced neuron apoptosis
Parent terms: is a negative regulation of neuron apoptotic process; is a negative regulation of oxidative stress-induced intrinsic apoptotic signaling pathway; is a regulation of oxidative stress-induced neuron intrinsic apoptotic signaling pathway
Regulates: negatively regulates neuron intrinsic apoptotic signaling pathway in response to oxidative stress
Child terms with annotated genes: negative regulation of hydrogen peroxide-induced neuron intrinsic apoptotic signaling pathway (1)
